18487511-TableS2
Homo sapiens, Harmonizome dataset GeneSigDB Published Gene Signatures

Study: PMID:18487511
Link: http://genesigdb.org/genesigdb/signaturedetail.jsp?signatureId=18487511-TableS2
Set type: PubMedID
Association: gene-PubMedID associations by PubMedID of publication reporting gene signature
Measurement: association by data aggregation

Genes (30):
NCF4 HLA-DRA BLVRA ADD2 SPTB EPB42 MPO HBB IKBKE FCER1A ERAP1 TPSAB1 ALAD H2BC12 ALAS2 MNDA ANK1 CD55 EPX RNASE2 CXCR4 AQP3 HLA-DRB1 PPOX B3GALNT1
HLA-B ACKR1 HBA1 EPOR BSG
